Cell type: Basophil, Bone marrow
Species: Mus musculus
Database: CellMarker 2.0
Cell Ontology: CL:0000767
Papers: Transcriptional Heterogeneity and Lineage Commitment in Myeloid Progenitors. Cell 2015 (PMID 26627738) | Population snapshots predict early haematopoietic and erythroid hierarchies. Nature 2018 (PMID 29466336) | Single-cell characterization of haematopoietic progenitors and their trajectories in homeostasis and perturbed haematopoiesis. Nature cell biology 2018 (PMID 29915358) | Single-cell molecular profiling provides a high-resolution map of basophil and mast cell development. Allergy 2020 (PMID 33078414)
Tissue: Bone marrow
Condition: normal

Marker genes (18):
- Etv6 (ets variant 6): single-cell sequencing (PMID 26627738)
- Ly6e (lymphocyte antigen 6 family member E): single-cell sequencing (PMID 29466336)
- Foxp1 (forkhead box P1): single-cell sequencing (PMID 26627738)
- Mcpt8 (mast cell protease 8): single-cell sequencing (PMID 29466336)
- Runx1 (runt related transcription factor 1): single-cell sequencing (PMID 26627738)
- Cpa3 (carboxypeptidase A3, mast cell): single-cell sequencing (PMID 29466336)
- Prss34 (serine protease 34): single-cell sequencing (PMID 26627738, 29466336, 29915358)
- Itga2 (integrin alpha 2): experiment (PMID 33078414)
- Alox5 (arachidonate 5-lipoxygenase): single-cell sequencing (PMID 29466336)
- Ifitm1 (interferon induced transmembrane protein 1): single-cell sequencing (PMID 29466336)
- Mpo (myeloperoxidase): single-cell sequencing (PMID 26627738)
- Cd53 (CD53 antigen): single-cell sequencing (PMID 29466336)
- Spi1 (Spi-1 proto-oncogene): single-cell sequencing (PMID 26627738)
- Gata2 (GATA binding protein 2): single-cell sequencing (PMID 26627738)
- Lmo4 (LIM domain only 4): single-cell sequencing (PMID 26627738, 29466336)
- Stat3 (signal transducer and activator of transcription 3): single-cell sequencing (PMID 26627738)
- Srgn (serglycin): single-cell sequencing (PMID 29466336)
- Cebpa (CCAAT/enhancer binding protein alpha): single-cell sequencing (PMID 26627738)
